# hemoglobin biosynthetic process

Organism: Danio rerio
Source: Gene Ontology annotations
Aspect: biological process
Evidence codes: IBA biological aspect of ancestor; IEA electronic annotation; IGI genetic interaction; IMP mutant phenotype; ISS sequence or structural similarity

The chemical reactions and pathways resulting in the formation of hemoglobin, an oxygen carrying, conjugated protein containing four heme groups and globin.

Genes annotated directly (9):
- alas2 (5'-aminolevulinate synthase 2): acts upstream of or within, IMP PMID:26821380 | involved in, ISS; IBA
- bdh2 (3-hydroxybutyrate dehydrogenase 2): acts upstream of or within, IMP PMID:20550936; IMP PMID:26929344
- rpl10a (ribosomal protein L10a): acts upstream of or within, IMP PMID:31792295
- slc11a2 (solute carrier family 11 member 2): acts upstream of or within, IMP PMID:12393445
- slc25a38a (solute carrier family 25 member 38a): acts upstream of or within, IGI with ZFIN:ZDB-MRPHLNO-110131-1, ZFIN:ZDB-MRPHLNO-110214-1 PMID:26821380 | involved in, IEA
- slc25a38b (solute carrier family 25 member 38b): acts upstream of or within, IGI with ZFIN:ZDB-MRPHLNO-110131-1, ZFIN:ZDB-MRPHLNO-110214-1 PMID:26821380 | involved in, IEA
- slc40a1 (solute carrier family 40 member 1): acts upstream of or within, IMP PMID:15902304
- tfa (transferrin-a): acts upstream of or within, IMP PMID:19047682
- vap (vascular associated protein): acts upstream of or within, IMP PMID:22510405

Identifier: GO:0042541
Synonyms: haemoglobin biosynthesis; haemoglobin biosynthetic process; hemoglobin anabolism; hemoglobin biosynthesis; hemoglobin formation; hemoglobin synthesis
Parent terms: is a macromolecule biosynthetic process; is a hemoglobin metabolic process
